Relations of Homo sapiens AIFM1 in curated interaction databases, through Pathway Commons

AIFM1 interacts with AAR2 (BioGRID) [PMID 28515276]; ABCB7 (BioGRID) [PMID 34079125]; ABCE1 (BioGRID) [PMID 25659154]; ABHD10 (DIP) [PMID 26455799]; ACAD10 (IntAct/BioGRID) [PMID 28514442, 33961781]; ACAD9 (IntAct/BioGRID) [PMID 29568061]; ACAT1 (BioGRID) [PMID 31536960]; ACOT1 (IntAct/BioGRID) [PMID 29568061, 34079125]; ACOT2 (IntAct/BioGRID) [PMID 29568061, 34079125]; ACTB (BioGRID) [PMID 35831314]; ADAR (BioGRID) [PMID 32433965]; ADCK1 (BioGRID) [PMID 36736316]; ADRB2 (BioGRID) [PMID 23798571]; ADRM1 (BioGRID) [PMID 35831314]; AFG2A (BioGRID) [PMID 26472760]; AFG3L2 (IntAct/BioGRID) [PMID 29568061, 34079125]; AGR2 (BioGRID) [PMID 30575818]; AHCTF1 (BioGRID) [PMID 33961781]; AIMP2 (BioGRID) [PMID 31792442]; AK2 (IntAct/BioGRID) [PMID 28514442, 29568061, 33961781, 34079125]; AKAP1 (IntAct/BioGRID) [PMID 29568061, 34079125]; AKAP12 (IntAct/BioGRID) [PMID 29568061]; AKAP8L (IntAct/BioGRID) [PMID 29568061]; ALDH3A2 (BioGRID) [PMID 34079125]; AMBRA1 (BioGRID) [PMID 30166453].
AIFM1 interacts with AMFR (BioGRID) [PMID 21343306]; AMZ1 (IntAct/BioGRID) [PMID 28514442]; ANKRD55 (BioGRID) [PMID 31620119]; ANLN (BioGRID) [PMID 31586073]; ANXA2 (BioGRID) [PMID 35831314]; APOO (BioGRID) [PMID 32877691]; APOOL (IntAct/BioGRID) [PMID 28514442, 29568061, 33961781, 34079125]; APP (IntAct) [PMID 30664241]; ARAF (IntAct/BioGRID) [PMID 25852190, 29777862]; ARF4 (IntAct/BioGRID) [PMID 29568061]; ARFGEF1 (BioGRID) [PMID 35831314]; ARHGAP1 (BioGRID) [PMID 35831314]; ARHGAP24 (BioGRID) [PMID 36168627]; ARL2BP (DIP) [PMID 26455799]; ARL3 (IntAct/DIP) [PMID 26455799]; ARMC6 (BioGRID) [PMID 33961781]; ARMCX4 (BioGRID) [PMID 34079125]; ASB12 (BioGRID) [PMID 24337577]; ASXL1 (BioGRID) [PMID 32683582]; ATAD1 (BioGRID) [PMID 34079125]; ATAD3A (IntAct/BioGRID) [PMID 29568061, 34079125]; ATAD3B (IntAct/BioGRID) [PMID 29568061, 34079125]; ATP13A3 (BioGRID) [PMID 33961781]; ATP1A1 (IntAct/BioGRID) [PMID 29568061]; ATP2A2 (IntAct/BioGRID) [PMID 29568061].
AIFM1 interacts with ATP5F1A (IntAct/BioGRID) [PMID 29568061]; ATP5F1B (IntAct/BioGRID) [PMID 29568061, 34079125, 35831314]; ATP5F1C (IntAct/BioGRID) [PMID 29568061]; ATP5F1E (IntAct/BioGRID) [PMID 29568061]; ATP5MG (IntAct/BioGRID) [PMID 29568061]; ATP5PB (IntAct/BioGRID) [PMID 29568061]; ATP5PD (IntAct/BioGRID) [PMID 29568061]; ATP5PF (IntAct/BioGRID) [PMID 29568061]; ATP5PO (IntAct/BioGRID) [PMID 29568061]; ATP6V1H (BioGRID) [PMID 33961781]; ATPAF1 (IntAct/BioGRID) [PMID 29568061, 34079125]; ATXN3 (BioGRID) [PMID 30455355]; AURKB (BioGRID) [PMID 31586073, 33961781]; BAG1 (BioGRID) [PMID 34428256]; BAG3 (BioGRID) [PMID 23824909]; BAG6 (BioGRID) [PMID 18056262, 23077592]; BCL2L13 (BioGRID) [PMID 34079125]; BCL2L14 (IntAct/BioGRID) [PMID 30833792]; BCS1L (BioGRID) [PMID 26344197]; BDH1 (BioGRID) [PMID 33961781]; BIRC3 (BioGRID) [PMID 30948266]; BLNK (BioGRID) [PMID 21822214]; BLVRA (IntAct/BioGRID) [PMID 29568061]; BMI1 (BioGRID) [PMID 24457600]; BRD7 (BioGRID) [PMID 30940648].
AIFM1 interacts with BRF2 (IntAct/BioGRID) [PMID 17353931]; C17orf75 (IntAct/BioGRID) [PMID 28514442, 33961781]; CAMTA1 (BioGRID) [PMID 33961781]; CAND1 (IntAct/BioGRID) [PMID 21145461, 35831314]; CARS1 (BioGRID) [PMID 35831314]; CASP3 (HPRD) [PMID 9206994]; CCDC13 (IntAct/BioGRID) [PMID 30021884]; CCDC8 (BioGRID) [PMID 24711643]; CCNF (BioGRID) [PMID 36114006]; CCT8 (BioGRID) [PMID 35831314]; CD274 (BioGRID) [PMID 32941674, 36376293]; CDC23 (BioGRID) [PMID 34079125]; CDC42 (BioGRID) [PMID 31871319]; CDCA3 (IntAct/BioGRID) [PMID 29568061, 34079125]; CDK9 (BioGRID) [PMID 27684187]; CFAP263 (IntAct/BioGRID) [PMID 29568061]; CFAP36 (DIP) [PMID 26455799]; CFTR (IntAct/BioGRID) [PMID 17110338, 26618866, 36012204]; CHCHD3 (IntAct/BioGRID) [PMID 29568061, 34079125]; CHCHD4 (IntAct/BioGRID) [PMID 29568061, 33961781, 34079125]; CHCHD6 (BioGRID) [PMID 34079125]; CISD1 (BioGRID) [PMID 34079125]; CIT (BioGRID) [PMID 31586073]; CKB (BioGRID) [PMID 34079125]; CKMT1A (BioGRID) [PMID 34079125].
AIFM1 interacts with CKMT1B (BioGRID) [PMID 34079125]; CLPB (IntAct/BioGRID) [PMID 29568061, 34079125]; CLPP (IntAct/BioGRID) [PMID 29568061, 31056398, 32628020]; CLPX (IntAct/BioGRID) [PMID 29568061, 34079125]; CMC4 (IntAct/BioGRID) [PMID 29568061, 34079125]; CNR2 (IntAct/BioGRID) [PMID 31616248]; COA6 (IntAct/BioGRID) [PMID 29568061]; COA7 (IntAct/BioGRID) [PMID 29568061, 34079125]; COPS5 (IntAct/BioGRID) [PMID 21145461]; CORO7 (BioGRID) [PMID 34079125]; COX15 (IntAct/BioGRID) [PMID 29568061, 34079125]; COX16 (BioGRID) [PMID 34079125]; COX17 (IntAct/BioGRID) [PMID 29568061]; COX19 (IntAct/BioGRID) [PMID 29568061]; COX4I1 (IntAct/BioGRID) [PMID 29568061, 31536960, 34079125]; COX5A (IntAct/BioGRID) [PMID 29568061]; COX5B (IntAct/BioGRID) [PMID 29568061]; COX6B1 (IntAct/BioGRID) [PMID 29568061, 33961781, 34079125]; COX6C (IntAct/BioGRID) [PMID 29568061]; CPEB4 (BioGRID) [PMID 29395067]; CPOX (IntAct/BioGRID) [PMID 22939629, 29568061, 34079125]; CRYBG3 (BioGRID) [PMID 34079125]; CTU1 (BioGRID) [PMID 33961781]; CUL1 (IntAct/BioGRID) [PMID 21145461]; CUL2 (IntAct/BioGRID) [PMID 21145461].
AIFM1 interacts with CUL3 (IntAct/BioGRID) [PMID 21145461, 35563538]; CUL4B (BioGRID) [PMID 35831314]; CUL5 (IntAct/BioGRID) [PMID 21145461, 35831314]; CYB5B (BioGRID) [PMID 34079125]; CYC1 (IntAct/BioGRID) [PMID 29568061]; CYCS (IntAct/BioGRID) [PMID 29568061]; CYLD (BioGRID) [PMID 27591049]; DARS2 (IntAct/BioGRID) [PMID 29568061, 33961781, 34079125]; DBT (BioGRID) [PMID 34079125]; DCAF11 (BioGRID) [PMID 28446751]; DDB1 (BioGRID) [PMID 35831314]; DDRGK1 (BioGRID) [PMID 32807901]; DDX3X (BioGRID) [PMID 29395067]; DDX60 (IntAct/BioGRID) [PMID 30833792]; DHFR (IntAct/BioGRID) [PMID 29568061]; DHRS7B (BioGRID) [PMID 33961781]; DHX30 (BioGRID) [PMID 34079125]; DIABLO (BioGRID) [PMID 32877691, 34079125]; DLD (IntAct/BioGRID) [PMID 26344197, 29128334]; DLST (IntAct/BioGRID) [PMID 29568061]; DNAAF9 (DIP) [PMID 26455799]; DNAJA1 (IntAct/BioGRID) [PMID 29568061]; DNAJA2 (BioGRID) [PMID 34079125]; DNAJB11 (BioGRID) [PMID 35831314]; DNAJB8 (BioGRID) [PMID 33957083].
AIFM1 interacts with DNAJC11 (IntAct/BioGRID) [PMID 29568061, 34079125]; DNM1L (IntAct/BioGRID) [PMID 29568061]; DPF3 (BioGRID) [PMID 26582913]; DRG1 (BioGRID) [PMID 34079125]; DVL2 (BioGRID) [PMID 36398662]; DYNLL1 (BioGRID) [PMID 35831314]; EARS2 (BioGRID) [PMID 34079125]; ECH1 (IntAct/BioGRID) [PMID 29568061]; ECT2 (BioGRID) [PMID 31586073]; EFTUD2 (BioGRID) [PMID 28515276]; EGFR (BioGRID) [PMID 24797263]; EGLN3 (BioGRID) [PMID 26972000]; EHMT2 (IntAct/BioGRID) [PMID 27705803]; EIF3G (IntAct/BioGRID/HPRD) [PMID 17094969]; EIF3H (BioGRID) [PMID 32269044]; ELAC2 (BioGRID) [PMID 34079125]; ENDOG (IntAct/BioGRID) [PMID 16133872, 29568061, 34079125]; EP300 (BioGRID) [PMID 33742100]; ERAL1 (IntAct/BioGRID) [PMID 29568061, 34079125]; ERBB3 (IntAct/BioGRID) [PMID 24189400, 35384245]; ERLIN2 (IntAct) [PMID 21343306]; ESR1 (IntAct/BioGRID) [PMID 21182205, 33731348]; ETFA (IntAct/BioGRID) [PMID 29568061, 34079125]; ETFB (IntAct/BioGRID) [PMID 29568061]; ETV3 (IntAct/BioGRID) [PMID 35140242].
AIFM1 interacts with ETV7 (IntAct/BioGRID) [PMID 35140242]; EXD2 (BioGRID) [PMID 34079125]; EXOG (BioGRID) [PMID 34079125]; FAF2 (BioGRID) [PMID 34079125]; FAM136A (IntAct/BioGRID) [PMID 29568061, 34079125]; FAM162A (BioGRID) [PMID 34079125]; FAM91A1 (IntAct/BioGRID) [PMID 28514442]; FANCI (BioGRID) [PMID 33961781]; FASTKD1 (BioGRID) [PMID 33961781]; FASTKD2 (BioGRID) [PMID 32877691]; FBXL4 (BioGRID) [PMID 34079125]; FBXO6 (BioGRID) [PMID 22268729]; FBXO7 (BioGRID) [PMID 27503909]; FBXW7 (BioGRID) [PMID 33658012]; FDXR (BioGRID) [PMID 31536960]; FGF11 (BioGRID) [PMID 28027390]; FH (BioGRID) [PMID 31536960]; FHIP2B (IntAct) [PMID 34882091]; FIRRM (BioGRID) [PMID 33961781]; FKBP8 (BioGRID) [PMID 34079125]; FLNA (BioGRID) [PMID 35831314]; FLNB (BioGRID) [PMID 35831314]; FLNC (BioGRID) [PMID 35831314]; FSCN1 (BioGRID) [PMID 22939629]; FUBP3 (BioGRID) [PMID 29395067].
AIFM1 interacts with FXR2 (BioGRID) [PMID 29395067]; FZR1 (BioGRID) [PMID 33306668]; GABARAP (IntAct) [PMID 20562859]; GABARAPL1 (IntAct) [PMID 20562859]; GART (BioGRID) [PMID 35831314]; GBF1 (BioGRID) [PMID 33961781]; GET4 (BioGRID) [PMID 35831314]; GFER (IntAct/BioGRID) [PMID 28514442, 29568061, 33961781, 34079125]; GFM1 (BioGRID) [PMID 34079125]; GFRA1 (BioGRID) [PMID 35831314]; GK (BioGRID) [PMID 34079125]; GLRA3 (IntAct/BioGRID) [PMID 30021884]; GLRX5 (BioGRID) [PMID 31536960]; GLS (IntAct/BioGRID) [PMID 29568061, 34079125]; GLUD1 (IntAct/BioGRID) [PMID 29568061, 34079125]; GM2A (BioGRID) [PMID 33961781]; GOT2 (BioGRID) [PMID 31536960]; GPD1L (BioGRID) [PMID 33961781]; GPD2 (BioGRID) [PMID 34079125]; GRB10 (IntAct/BioGRID) [PMID 31980649]; GRPEL1 (IntAct/BioGRID) [PMID 29568061, 31536960]; GRSF1 (IntAct/BioGRID) [PMID 29568061]; GRWD1 (BioGRID) [PMID 29991511]; GSR (BioGRID) [PMID 26344197]; GXYLT1 (BioGRID) [PMID 33961781].
AIFM1 interacts with H1-1 (IntAct/BioGRID) [PMID 29568061]; H1-10 (IntAct/BioGRID) [PMID 29568061]; H1-2 (BioGRID) [PMID 35831314]; H2AX (IntAct/BioGRID) [PMID 20000738]; HADH (BioGRID) [PMID 31536960]; HADHA (BioGRID) [PMID 34079125]; HAGH (IntAct/BioGRID) [PMID 29568061]; HAX1 (IntAct/BioGRID) [PMID 29568061, 34079125]; HBS1L (BioGRID) [PMID 33961781]; HCCS (IntAct/BioGRID) [PMID 29568061, 34079125]; HCFC1 (BioGRID) [PMID 35831314]; HDAC1 (IntAct/BioGRID) [PMID 31980649]; HDAC11 (IntAct/BioGRID) [PMID 23752268]; HDGF (BioGRID) [PMID 35831314]; HDHD5 (BioGRID) [PMID 33961781]; HEATR3 (BioGRID) [PMID 35271311]; HEATR6 (BioGRID) [PMID 33961781]; HECTD1 (BioGRID) [PMID 33711283]; HIF1A (BioGRID) [PMID 27320910]; HIF1AN (BioGRID) [PMID 26972000]; HIGD2A (IntAct/BioGRID) [PMID 29568061, 34079125]; HK1 (IntAct/BioGRID) [PMID 29568061, 34079125]; HLA-B (IntAct) [PMID 17353931]; HLA-C (BioGRID) [PMID 33961781]; HNRNPA2B1 (BioGRID) [PMID 35831314].
AIFM1 interacts with HNRNPF (BioGRID) [PMID 35831314]; HOXB1 (BioGRID) [PMID 33961781]; HSD17B10 (IntAct/BioGRID) [PMID 29568061, 31536960, 34079125]; HSD17B12 (BioGRID) [PMID 33961781]; HSPA12A (BioGRID) [PMID 33961781]; HSPA12B (BioGRID) [PMID 33961781]; HSPA1A (IntAct/BioGRID/HPRD) [PMID 11533664, 12930708, 29568061]; HSPA1B (IntAct/BioGRID/HPRD) [PMID 11533664, 12930708, 29568061]; HSPA7 (BioGRID) [PMID 11533664, 12930708, 29568061]; HSPA8 (BioGRID) [PMID 32687490]; HSPA9 (BioGRID) [PMID 27218139, 34079125]; HSPB1 (BioGRID) [PMID 30669930]; HSPE1 (IntAct/BioGRID) [PMID 29568061]; HTRA2 (IntAct/BioGRID) [PMID 29568061, 31617661]; IARS2 (IntAct/BioGRID) [PMID 29568061, 34079125]; ICAM1 (BioGRID) [PMID 31536960]; IDE (BioGRID) [PMID 35831314]; IDH2 (BioGRID) [PMID 31536960]; ILK (IntAct/BioGRID) [PMID 23455922, 25852190]; IMMP1L (IntAct/BioGRID) [PMID 31617661]; IMMP2L (IntAct/BioGRID) [PMID 31617661]; IMMT (IntAct/BioGRID) [PMID 29568061, 34079125]; IMPDH2 (BioGRID) [PMID 35831314]; IRAK1 (IntAct/BioGRID) [PMID 25852190]; ITFG1 (BioGRID) [PMID 25437307].
AIFM1 interacts with JAK1 (BioGRID) [PMID 36736316]; JUN (IntAct) [PMID 25609649]; KANK2 (IntAct/BioGRID) [PMID 22371500, 33961781]; KARS1 (BioGRID) [PMID 35831314]; KATNIP (IntAct) [PMID 26714646]; KBTBD4 (BioGRID) [PMID 35379950]; KCTD10 (BioGRID) [PMID 31280863]; KIAA1191 (IntAct/BioGRID) [PMID 29568061, 34079125]; KIF14 (BioGRID) [PMID 31586073]; KIFC3 (DIP) [PMID 25799061]; KLF16 (IntAct/BioGRID) [PMID 35140242]; KLF8 (IntAct/BioGRID) [PMID 35140242]; KPNA5 (IntAct) [PMID 25158218]; LACTB (IntAct/BioGRID) [PMID 29568061, 31617661, 34079125]; LANCL1 (IntAct/BioGRID) [PMID 29568061]; LARP7 (BioGRID) [PMID 26725010]; LETM1 (IntAct/BioGRID) [PMID 29568061, 34079125]; LHX1 (IntAct/BioGRID) [PMID 35140242]; LIMA1 (IntAct/BioGRID) [PMID 29568061]; LMNB1 (DIP) [PMID 25799061]; LRPPRC (BioGRID) [PMID 34079125]; LRRK2 (IntAct) [PMID 24725412, 31046837]; LYPLA1 (BioGRID) [PMID 33961781]; MAD2L2 (IntAct/BioGRID) [PMID 29656893]; MAGEA3 (BioGRID) [PMID 31267705].
AIFM1 interacts with MAP1B (BioGRID) [PMID 35777956]; MAP1LC3A (IntAct) [PMID 20562859]; MAP1LC3B (IntAct) [PMID 20562859]; MAP3K1 (IntAct) [PMID 14743216]; MAP3K3 (IntAct) [PMID 14743216]; MAP3K4 (BioGRID) [PMID 35366894]; MAP3K5 (BioGRID) [PMID 29227477]; MAPT (IntAct) [PMID 35063084]; MAVS (IntAct/BioGRID) [PMID 29568061, 34079125]; MAX (BIND) [PMID 12808131]; MDH2 (BioGRID) [PMID 34079125]; ME2 (BioGRID) [PMID 34079125]; MED10 (BioGRID) [PMID 34079125]; MED29 (IntAct) [PMID 15175163]; MEX3C (BioGRID) [PMID 26471122]; MFF (BioGRID) [PMID 34079125]; MICU1 (IntAct/BioGRID) [PMID 29568061, 34079125]; MICU2 (IntAct/BioGRID) [PMID 29568061, 34079125]; MIX23 (IntAct/BioGRID) [PMID 29568061, 34079125]; MLF2 (IntAct/BioGRID) [PMID 17353931, 29568061]; MLH1 (IntAct/BioGRID) [PMID 17148452, 20706999]; MRPL18 (BioGRID) [PMID 27218139]; MRPL58 (IntAct) [PMID 20186120]; MRPS22 (IntAct/BioGRID) [PMID 29568061]; MRPS23 (IntAct/BioGRID) [PMID 29568061].
AIFM1 interacts with MRPS24 (IntAct/BioGRID) [PMID 29568061, 34079125]; MRPS26 (IntAct/BioGRID) [PMID 29568061]; MRPS28 (IntAct/BioGRID) [PMID 29568061]; MRPS31 (IntAct/BioGRID) [PMID 29568061, 34079125]; MT-CO2 (IntAct/BioGRID) [PMID 29568061, 34079125]; MTARC2 (BioGRID) [PMID 34079125]; MTFR1 (BioGRID) [PMID 34079125]; MTFR2 (BioGRID) [PMID 34079125]; MTHFD1L (IntAct/BioGRID) [PMID 29568061, 34079125]; MTIF2 (IntAct/BioGRID) [PMID 29568061, 34079125]; MTMR11 (IntAct/BioGRID) [PMID 27880917]; MTNAP1 (BioGRID) [PMID 34079125]; MTX1 (BioGRID) [PMID 34079125]; MTX2 (IntAct/BioGRID) [PMID 29568061]; MYC (BIND/BioGRID) [PMID 12808131, 29467282]; MYL6 (BioGRID) [PMID 34079125]; NAA50 (BioGRID) [PMID 34079125]; NBR1 (BioGRID) [PMID 33545068]; NCL (BioGRID) [PMID 35831314]; NCOA5 (IntAct/BioGRID) [PMID 30021884]; NDUFA13 (IntAct/BioGRID) [PMID 29568061]; NDUFA5 (IntAct/BioGRID) [PMID 29568061]; NDUFA8 (IntAct/BioGRID) [PMID 29568061, 34079125]; NDUFA9 (IntAct/BioGRID) [PMID 29568061]; NDUFAF2 (BioGRID) [PMID 34079125].
AIFM1 interacts with NDUFAF4 (IntAct/BioGRID) [PMID 29568061, 34079125]; NDUFB10 (IntAct/BioGRID) [PMID 29568061, 34079125]; NDUFB11 (IntAct/BioGRID) [PMID 29568061]; NDUFB5 (BioGRID) [PMID 34079125]; NDUFS1 (IntAct/BioGRID) [PMID 29568061]; NDUFS2 (IntAct/BioGRID) [PMID 29568061]; NDUFS3 (IntAct/BioGRID) [PMID 29568061]; NDUFS5 (IntAct/BioGRID) [PMID 24344204, 29568061, 33961781]; NDUFS6 (IntAct/BioGRID) [PMID 29568061, 34079125]; NDUFS8 (IntAct/BioGRID) [PMID 29568061]; NDUFV1 (IntAct/BioGRID) [PMID 29568061]; NDUFV2 (IntAct/BioGRID) [PMID 29568061]; NDUFV3 (BioGRID) [PMID 34079125]; NEK1 (BioGRID) [PMID 36736316]; NEK4 (IntAct/BioGRID) [PMID 25798074]; NFATC2 (BioGRID) [PMID 27637333]; NFKB1 (IntAct) [PMID 25609649]; NFKB2 (IntAct) [PMID 14743216]; NFS1 (BioGRID) [PMID 34079125]; NFX1 (BioGRID) [PMID 31059266]; NFXL1 (BioGRID) [PMID 33961781]; NINL (BioGRID) [PMID 26485645]; NOA1 (IntAct/HPRD) [PMID 16169070]; NOS2 (BioGRID) [PMID 23438482]; NR2C2 (BioGRID) [PMID 30463901].
AIFM1 interacts with NR2F2 (IntAct/BioGRID) [PMID 28514442]; NSUN2 (BioGRID) [PMID 35831314]; NTPCR (IntAct/BioGRID) [PMID 29568061]; NTRK1 (BioGRID) [PMID 25921289]; NUDC (BioGRID) [PMID 34079125]; NUDT19 (IntAct/BioGRID) [PMID 29568061, 34079125]; NUPR1 (BioGRID) [PMID 32780723]; NXF1 (BioGRID) [PMID 22658674]; OAT (BioGRID) [PMID 34079125]; OCIAD1 (IntAct/BioGRID) [PMID 29568061, 34079125]; OGDH (BioGRID) [PMID 35831314]; OMA1 (IntAct/BioGRID) [PMID 29568061, 31617661, 34079125]; OPA1 (IntAct/BioGRID) [PMID 29568061, 34079125]; OPA3 (BioGRID) [PMID 34079125]; OTUB1 (IntAct/BioGRID) [PMID 26752685, 35831314]; OTUD1 (BioGRID) [PMID 33898171, 35941131]; OVOL2 (BioGRID) [PMID 35896951]; OXCT1 (BioGRID) [PMID 31536960]; OXSR1 (IntAct/BioGRID) [PMID 23455922, 33961781]; P4HTM (BioGRID) [PMID 33961781]; PAK1 (IntAct/BioGRID) [PMID 31980649]; PAN2 (BioGRID) [PMID 23398456]; PANK4 (BioGRID) [PMID 33961781]; PARL (IntAct/BioGRID) [PMID 31617661, 34079125]; PCK2 (BioGRID) [PMID 34079125].
AIFM1 interacts with PDE6D (DIP) [PMID 26455799]; PDHA1 (IntAct/BioGRID) [PMID 29128334]; PDPR (BioGRID) [PMID 34079125]; PELO (IntAct/BioGRID) [PMID 17353931]; PEX3 (BioGRID) [PMID 33961781]; PGAM5 (IntAct/BioGRID) [PMID 27218139, 29568061, 34079125]; PHB1 (IntAct/BioGRID) [PMID 27025967, 29568061, 34079125]; PHB2 (BioGRID) [PMID 34079125]; PHGDH (BioGRID) [PMID 35271311]; PIDD1 (BioGRID) [PMID 21415862]; PIH1D1 (BioGRID) [PMID 28515276]; PINK1 (BioGRID) [PMID 31300519]; PLEC (BioGRID) [PMID 35831314]; PLEKHA4 (BioGRID) [PMID 31091453]; PMPCA (IntAct/BioGRID) [PMID 29568061]; PMS2 (BioGRID) [PMID 17148452]; POLDIP2 (IntAct/BioGRID) [PMID 29568061]; PPEF1 (IntAct/BioGRID) [PMID 28330616]; PPIA (IntAct) [PMID 14716299]; PPIF (IntAct/BioGRID) [PMID 29568061, 34079125]; PPP1R15A (IntAct) [PMID 29109149]; PPP2R5D (BioGRID) [PMID 33961781]; PPTC7 (IntAct/BioGRID) [PMID 28514442]; PRDX5 (BioGRID) [PMID 31536960]; PRKAR2A (BioGRID) [PMID 34079125].
AIFM1 interacts with PRKCG (IntAct/BioGRID) [PMID 31980649]; PRKCZ (IntAct/BioGRID) [PMID 31980649]; PRKD2 (BioGRID) [PMID 30652415]; PRKN (IntAct/BioGRID) [PMID 24244333, 25959826, 35256949, 35509820]; PRMT1 (BioGRID) [PMID 34728620]; PRPF8 (BioGRID) [PMID 28515276]; PSMB10 (BioGRID) [PMID 35271311]; PSMC2 (BioGRID) [PMID 33961781]; PSMC6 (BioGRID) [PMID 33961781]; PSMD1 (BioGRID) [PMID 33961781]; PSMD10 (BioGRID) [PMID 35831314]; PSMD2 (BioGRID) [PMID 33961781]; PSMD4 (BioGRID) [PMID 33961781]; PSME1 (BioGRID) [PMID 35831314]; PSMG1 (BioGRID) [PMID 35831314]; PTCD3 (IntAct/BioGRID) [PMID 29568061]; PTP4A3 (IntAct/BioGRID) [PMID 17353931]; PTPN1 (BioGRID) [PMID 34079125]; PTPN12 (IntAct/BioGRID) [PMID 28514442]; PTPN18 (IntAct/BioGRID) [PMID 27880917]; PYCR1 (IntAct/BioGRID) [PMID 29568061]; PYCR2 (IntAct/BioGRID) [PMID 29568061]; RAB1A (BioGRID) [PMID 35831314]; RAB5IF (IntAct/BioGRID) [PMID 17353931]; RAF1 (IntAct/BioGRID) [PMID 31980649, 36244648].
AIFM1 interacts with RALGPS2 (IntAct/BioGRID) [PMID 30021884]; RBM39 (BioGRID) [PMID 28302793]; RBMX (BioGRID) [PMID 35831314]; RBX1 (BioGRID) [PMID 30349055]; RC3H1 (BioGRID) [PMID 30209976]; RC3H2 (BioGRID) [PMID 30209976]; RCHY1 (BioGRID) [PMID 34091597]; RDX (BioGRID) [PMID 35831314]; RECQL4 (BioGRID) [PMID 29229926]; RELA (IntAct) [PMID 14743216]; RHOBTB2 (BioGRID) [PMID 31871319]; RHOT2 (IntAct/BioGRID) [PMID 29568061, 32877691, 34079125]; RIN3 (IntAct/BioGRID) [PMID 32552912]; RIPK3 (IntAct) [PMID 14743216]; RIPK4 (IntAct/BioGRID) [PMID 26972000]; RMC1 (IntAct/BioGRID) [PMID 33144569]; RMND1 (BioGRID) [PMID 32877691]; RNF113A (BioGRID) [PMID 35819319]; RNF123 (BioGRID) [PMID 29676528]; RNF2 (BioGRID) [PMID 24457600]; RPA1 (IntAct/BioGRID) [PMID 29568061]; RPA2 (IntAct/BioGRID) [PMID 29568061]; RPA3 (IntAct/BioGRID) [PMID 29568061]; RPL23 (DIP) [PMID 26455799]; RPL36A (IntAct/BioGRID) [PMID 29568061].
AIFM1 interacts with RPS27A (DIP/BioGRID) [PMID 26455799, 35831314]; RPS6KB2 (BioGRID) [PMID 25324306]; RTN4 (BioGRID) [PMID 35271311]; RUFY1 (BioGRID) [PMID 36282215]; RUVBL1 (BioGRID) [PMID 33961781]; RUVBL2 (BioGRID) [PMID 33961781]; RYBP (IntAct) [PMID 34316702]; RYK (BioGRID) [PMID 21875946]; S100A7 (BioGRID) [PMID 33961781]; S100A9 (BioGRID) [PMID 33961781]; SAMM50 (IntAct/BioGRID) [PMID 29568061]; SCLT1 (IntAct/BioGRID) [PMID 26638075]; SCO1 (BioGRID) [PMID 34079125]; SCO2 (IntAct/BioGRID) [PMID 29568061, 34079125]; SDHA (IntAct/BioGRID) [PMID 29568061]; SEC16A (IntAct/BioGRID) [PMID 29568061]; SERAC1 (BioGRID) [PMID 34079125]; SERPINA3 (BioGRID) [PMID 33961781]; SERPINB3 (BioGRID) [PMID 33961781]; SERPINB4 (BioGRID) [PMID 33961781]; SERPINH1 (IntAct/BioGRID) [PMID 29568061, 35831314]; SETDB1 (IntAct/BioGRID/HPRD) [PMID 16169070]; SFXN1 (BioGRID) [PMID 27218139, 34079125]; SFXN4 (BioGRID) [PMID 33961781]; SGPL1 (IntAct/BioGRID) [PMID 28514442, 33961781].
AIFM1 interacts with SHC1 (BioGRID) [PMID 19380743]; SHMT2 (IntAct/BioGRID) [PMID 29568061, 34079125]; SIRT6 (BioGRID) [PMID 34244565]; SLC15A3 (IntAct/BioGRID) [PMID 30833792]; SLC16A11 (IntAct) [PMID 28666119]; SLC20A2 (IntAct/BioGRID) [PMID 28514442]; SLC25A11 (BioGRID) [PMID 27218139]; SLC25A12 (IntAct/BioGRID) [PMID 29568061, 32877691, 34079125]; SLC25A13 (IntAct/BioGRID) [PMID 29568061, 34079125]; SLC25A23 (IntAct/BioGRID) [PMID 28514442]; SLC25A24 (BioGRID) [PMID 34079125]; SLC25A25 (IntAct/BioGRID) [PMID 29568061, 34079125]; SLC25A3 (BioGRID) [PMID 27218139]; SLC25A30 (BioGRID) [PMID 33961781]; SLC25A5 (BioGRID) [PMID 27218139]; SLC25A51 (BioGRID) [PMID 32877691]; SLC30A9 (BioGRID) [PMID 33961781]; SLC35E1 (BioGRID) [PMID 33961781]; SLC39A3 (BioGRID) [PMID 33961781]; SLK (IntAct/BioGRID) [PMID 30021884]; SMCR8 (BioGRID) [PMID 34079125]; SMIM12 (IntAct/BioGRID) [PMID 29568061, 34079125]; SNAI1 (BioGRID) [PMID 29331416]; SNAP29 (IntAct/DIP/BioGRID) [PMID 25799061, 29568061, 34079125]; SNRNP70 (IntAct/BioGRID) [PMID 30021884].
AIFM1 interacts with SOAT1 (IntAct/BioGRID) [PMID 29128334]; SOX2 (BioGRID) [PMID 34732716]; SPART (IntAct/BioGRID) [PMID 19765186]; SPRTN (BioGRID) [PMID 33567341]; SQSTM1 (BioGRID) [PMID 30581152]; SSBP1 (IntAct/BioGRID) [PMID 29568061]; STAU1 (BioGRID) [PMID 23125841]; STC2 (IntAct/BioGRID/HPRD) [PMID 16169070]; STIP1 (BioGRID) [PMID 33239621, 35831314]; STK10 (BioGRID) [PMID 35831314]; STX17 (BioGRID) [PMID 33961781]; SUCLG1 (BioGRID) [PMID 31536960, 33961781]; SUCLG2 (BioGRID) [PMID 31536960, 34079125]; SUGT1 (BioGRID) [PMID 34079125]; SUOX (BioGRID) [PMID 34079125]; SURF6 (IntAct/BioGRID) [PMID 29568061]; SUZ12 (BioGRID) [PMID 24457600]; SYNCRIP (BioGRID) [PMID 29395067]; TACO1 (IntAct/BioGRID) [PMID 29568061, 34079125]; TAF1 (BIND) [PMID 12808131]; TARS2 (BioGRID) [PMID 34079125]; TDRKH (IntAct/BioGRID) [PMID 29568061, 34079125]; TDRP (BioGRID) [PMID 34079125]; TELO2 (BioGRID) [PMID 33961781]; TES (BioGRID) [PMID 28378594].
AIFM1 interacts with TFCP2 (BioGRID) [PMID 31501420]; TFRC (DIP) [PMID 25799061]; THAP4 (IntAct/BioGRID) [PMID 28514442]; TIFAB (IntAct) [PMID 32101751]; TIMM10 (IntAct/BioGRID) [PMID 29568061]; TIMM13 (IntAct/BioGRID) [PMID 29568061, 34079125]; TIMM23 (BioGRID) [PMID 34079125]; TIMM29 (BioGRID) [PMID 32877691, 34079125]; TIMM44 (IntAct/BioGRID) [PMID 29568061, 34079125]; TIMM50 (IntAct/BioGRID) [PMID 29568061, 34079125]; TIMM8A (IntAct/BioGRID) [PMID 29568061]; TIMM8B (IntAct/BioGRID) [PMID 29568061, 34079125]; TIMMDC1 (IntAct/BioGRID) [PMID 29568061, 34079125]; TIPARP (BioGRID) [PMID 35439318]; TLK2 (BioGRID) [PMID 36736316]; TMEM126B (IntAct/BioGRID) [PMID 29568061]; TMEM63B (IntAct/BioGRID) [PMID 26496610]; TNFAIP2 (BioGRID) [PMID 33961781]; TNFRSF14 (IntAct) [PMID 17353931]; TNFRSF1B (IntAct) [PMID 14743216]; TNIP2 (BioGRID) [PMID 27609421]; TOMM22 (IntAct/BioGRID) [PMID 29568061, 34079125]; TOMM40 (IntAct/BioGRID) [PMID 26344197, 29568061, 34079125]; TOMM70 (IntAct/BioGRID) [PMID 29568061, 34079125]; TONSL (IntAct/BioGRID) [PMID 21113133].
AIFM1 interacts with TOR1AIP1 (IntAct/BioGRID) [PMID 26496610, 28514442, 29568061, 33961781]; TP53 (BioGRID) [PMID 32807901]; TPI1 (BioGRID) [PMID 31536960]; TRADD (IntAct) [PMID 14743216]; TRDN (IntAct/BioGRID) [PMID 30021884]; TRIAP1 (IntAct/BioGRID) [PMID 29568061, 34079125]; TRIM25 (BioGRID) [PMID 29117863]; TRIM31 (BioGRID) [PMID 34650049]; TRIM67 (BioGRID) [PMID 36215168]; TRMT10C (IntAct/BioGRID) [PMID 29568061, 34079125]; TSC22D4 (IntAct/BioGRID/HPRD) [PMID 16713569]; TST (BioGRID) [PMID 22939629]; TTC19 (IntAct/BioGRID) [PMID 29568061, 34079125]; TUBA1A (IntAct/BioGRID) [PMID 27291054, 33961781]; TUBA1C (BioGRID) [PMID 33961781]; TUBA3E (BioGRID) [PMID 20360068]; TUBA4A (BioGRID) [PMID 33961781]; TUBB (BioGRID) [PMID 20360068, 33961781, 34079125]; TUBB2B (BioGRID) [PMID 33961781]; TUBB3 (IntAct/BioGRID) [PMID 27291054, 28514442, 33961781]; TUBB4A (BioGRID) [PMID 33961781]; TUBB4B (BioGRID) [PMID 20360068, 33961781]; TUBB8 (BioGRID) [PMID 33961781]; TUFM (IntAct/BioGRID) [PMID 27218139, 29568061]; TXN (IntAct/BioGRID) [PMID 29568061, 33961781].
AIFM1 interacts with UBA52 (DIP/BioGRID) [PMID 26455799, 35831314]; UBASH3A (BioGRID) [PMID 17709377]; UBB (DIP/BioGRID) [PMID 26455799, 35831314]; UBC (DIP/BioGRID) [PMID 26455799, 35831314]; UBE2N (IntAct/BioGRID) [PMID 29568061]; UBE2O (BioGRID) [PMID 36273042]; UBXN4 (BioGRID) [PMID 34079125]; UCHL1 (BioGRID) [PMID 31536960]; UCHL3 (BioGRID) [PMID 30559450]; UFL1 (BioGRID) [PMID 32807901]; UNC119 (DIP) [PMID 26455799]; UNC119B (DIP) [PMID 26455799]; UNC93B1 (IntAct/BioGRID) [PMID 30833792, 33961781]; UQCC3 (BioGRID) [PMID 34079125]; UQCC6 (IntAct/BioGRID) [PMID 29568061, 34079125]; UQCRC1 (IntAct/BioGRID) [PMID 29568061]; UQCRC2 (IntAct/BioGRID) [PMID 29568061]; UQCRH (IntAct/BioGRID) [PMID 29568061]; USP10 (BioGRID) [PMID 32382008]; USP30 (IntAct/BioGRID) [PMID 29568061, 34079125]; VARS2 (BioGRID) [PMID 34079125]; VDAC1 (IntAct/BioGRID) [PMID 29128334, 34079125]; VDAC2 (IntAct/BioGRID) [PMID 29568061]; VIRMA (BioGRID) [PMID 29507755]; VMA21 (BioGRID) [PMID 20360068].
AIFM1 interacts with VPS13D (BioGRID) [PMID 34079125]; VPS50 (DIP) [PMID 25799061]; VPS51 (IntAct/DIP/BioGRID) [PMID 25799061, 33961781]; VPS52 (DIP) [PMID 25799061]; VPS53 (DIP) [PMID 25799061]; VPS54 (DIP) [PMID 25799061]; VWA8 (BioGRID) [PMID 34079125]; WDR76 (BioGRID) [PMID 31353912]; WWC1 (IntAct/HPRD) [PMID 16169070]; WWOX (BioGRID) [PMID 30619736]; XIAP (BioGRID) [PMID 17967870, 22103349]; XRCC1 (IntAct/BioGRID) [PMID 29568061]; YAP1 (BioGRID) [PMID 31501420]; YME1L1 (IntAct/BioGRID) [PMID 29568061, 34079125]; YWHAB (DIP) [PMID 26455799]; YWHAG (DIP) [PMID 26455799]; YWHAH (DIP) [PMID 26455799]; YWHAQ (DIP) [PMID 26455799]; YWHAZ (DIP) [PMID 26455799]; ZC3H18 (BioGRID) [PMID 29298432]; ZEB1 (BioGRID) [PMID 34462429]; ZFYVE1 (BioGRID) [PMID 33499712]; ZHX2 (IntAct/BioGRID) [PMID 30021884]; ZNF462 (IntAct/BioGRID) [PMID 27705803]; ZNF598 (BioGRID) [PMID 28685749].
AIFM1 interacts with ZNF746 (BioGRID) [PMID 25315684]; ZRANB1 (BioGRID) [PMID 35944360].
AIFM1 is in a complex with PPIA (CORUM) [PMID 14716299].